Organism: Homo sapiens
Source: Enrichr library PFOCR Pathways 2023
Set type: genes read from a pathway figure of a published paper
Resource: https://pfocr.wikipathways.org/

Genes (11):
- CIC (capicua transcriptional repressor)
- DYRK1A (dual specificity tyrosine phosphorylation regulated kinase 1A)
- LATS2 (large tumor suppressor kinase 2)
- TEAD2 (TEA domain transcription factor 2)
- TEAD1 (TEA domain transcription factor 1)
- TAFAZZIN (tafazzin, phospholipid-lysophospholipid transacylase)
- TEAD4 (TEA domain transcription factor 4)
- TEAD3 (TEA domain transcription factor 3)
- MST1 (macrophage stimulating 1)
- CBS (cystathionine beta-synthase)
- LATS1 (large tumor suppressor kinase 1)

Set: PMC5969551 F2
Study: PMC5969551
